Disease: RENI syndrome
Species: Xenopus laevis
Database: Alliance of Genome Resources disease annotations
Description: A familial nephrotic syndrome that has material basis in autosomal recessive inheritance of homozygous or compound heterozygous mutation in the sphingosine-1-phosphate lyase 1 (SGPL1) gene on chromosome 10q21.
Identifier: DOID:0080265
Synonyms: nephrotic syndrome 14; nephrotic syndrome type 14; NPHS14; sphingosine phosphate lyase insufficiency syndrome; SPLIS
Parent terms: is a autosomal recessive disease; is a familial nephrotic syndrome
Evidence codes: IEA electronic annotation

Associated genes (1):
- sgpl1.L (sphingosine-1-phosphate lyase 1 L homeolog): implicated via orthology, IEA based on SGPL1 (Hsa)
